Organism: Mus musculus
Source: RegNetwork

Targets (62):
- Eloc (elongin C)
- Gtf2a1 (general transcription factor II A, 1)
- Ccnt1 (cyclin T1)
- Polr2g (polymerase (RNA) II (DNA directed) polypeptide G)
- Nelfb (negative elongation factor complex member B)
- Mnat1 (menage a trois 1)
- Polr2b (polymerase (RNA) II (DNA directed) polypeptide B)
- Polr1a (polymerase (RNA) I polypeptide A)
- Polr2k (polymerase (RNA) II (DNA directed) polypeptide K)
- Cavin1 (caveolae associated 1)
- Ercc2 (excision repair cross-complementing rodent repair deficiency, complementation group 2)
- Rpa1 (replication protein A1)
- Taf9 (TATA-box binding protein associated factor 9)
- Polr1c (polymerase (RNA) I polypeptide C)
- Polr2f (polymerase (RNA) II (DNA directed) polypeptide F)
- Ercc6 (excision repair cross-complementing rodent repair deficiency, complementation group 6)
- Polr1b (polymerase (RNA) I polypeptide B)
- Rpa3 (replication protein A3)
- Polr2i (polymerase (RNA) II (DNA directed) polypeptide I)
- Tbp (TATA box binding protein)
- Polr2j (polymerase (RNA) II (DNA directed) polypeptide J)
- Ercc8 (excision repaiross-complementing rodent repair deficiency, complementation group 8)
- Ercc5 (excision repair cross-complementing rodent repair deficiency, complementation group 5)
- Cdk7 (cyclin dependent kinase 7)
- Ncbp1 (nuclear cap binding protein subunit 1)
- Polr2d (polymerase (RNA) II (DNA directed) polypeptide D)
- Xab2 (XPA binding protein 2)
- Gtf2e1 (general transcription factor II E, polypeptide 1 (alpha subunit))
- Ddb2 (damage specific DNA binding protein 2)
- Supt4a (SPT4A, DSIF elongation factor subunit)
- Ttf1 (transcription termination factor, RNA polymerase I)
- Gtf2h3 (general transcription factor IIH, polypeptide 3)
- Taf1c (TATA-box binding protein associated factor, RNA polymerase I, C)
- Elob (elongin B)
- Xpc (xeroderma pigmentosum, complementation group C)
- Taf1 (TATA-box binding protein associated factor 1)
- Ccnh (cyclin H)
- Tcea1 (transcription elongation factor A (SII) 1)
- Taf4 (TATA-box binding protein associated factor 4)
- Gtf2b (general transcription factor IIB)
- Supt5 (suppressor of Ty 5, DSIF elongation factor subunit)
- Rnmt (RNA (guanine-7-) methyltransferase)
- Ncbp2 (nuclear cap binding protein subunit 2)
- Cdk9 (cyclin dependent kinase 9)
- Rrn3 (RRN3 RNA polymerase I transcription factor homolog (yeast))
- Eloa (elongin A)
- Taf6 (TATA-box binding protein associated factor 6)
- Rpa2 (replication protein A2)
- Polr2e (polymerase (RNA) II (DNA directed) polypeptide E)
- Polr2l (polymerase (RNA) II (DNA directed) polypeptide L)
- Rad23b (RAD23 homolog B, nucleotide excision repair protein)
- Gtf2f1 (general transcription factor IIF, polypeptide 1)
- Ctdp1 (CTD phosphatase subunit 1)
- Ell (elongation factor RNA polymerase II)
- Taf1b (TATA-box binding protein associated factor, RNA polymerase I, B)
- Psmc5 (protease (prosome, macropain) 26S subunit, ATPase 5)
- Ddb1 (damage specific DNA binding protein 1)
- Polr2h (polymerase (RNA) II (DNA directed) polypeptide H)
- Nelfe (negative elongation factor complex member E, Rdbp)
- Ercc3 (excision repair cross-complementing rodent repair deficiency, complementation group 3)
- Gtf2f2 (general transcription factor IIF, polypeptide 2)
- Rngtt (RNA guanylyltransferase and 5'-phosphatase)

Regulator: Gtf2h4 (general transcription factor II H, polypeptide 4)
